Organism: Schizosaccharomyces pombe
Source: PomBase single-locus phenotype annotations

Genes whose perturbation gives this phenotype (1):
- myp2 (Myo3-like myosin II heavy chain myp2): myp2-(1-1621) (partial_amino_acid_deletion, Not assayed or wild type, microscopy) PMID:30928696; myp2-(1-1922) (partial_amino_acid_deletion, Not assayed or wild type, microscopy) PMID:30928696

Phenotype: increased rate of protein exchange in actomyosin contractile ring
A cellular process phenotype observed in the vegetative growth phase of the life cycle in which the rate, or speed, of protein exchange in the actomyosin contractile ring is increased. Normally, proteins including actin and myosin are turned over between the contractile ring and elsewhere in the cytoplasm; exchange is faster during than before ring constriction.
Identifier: FYPO:0006866
Synonyms: increased rate of protein exchange in actomyosin contractile ring during vegetative growth
Parent terms: is a abnormal protein localization during vegetative growth; is a abnormal actomyosin contractile ring organization; is a abnormal dynamic protein localization pattern
